Organism: Mus musculus (genes given as human orthologs)
Source: Harmonizome dataset MPO Gene-Phenotype Associations
Set type: phenotype
Association: gene-phenotype associations from phenotyping studies of knockout mice
Measurement: association by various assays depending on phenotype

Genes (19):
LIN9, CUBN, BMP4, GNPNAT1, SMAD2, TFAP2C, ACVR1, WNT3, LDB1, CTNNB1, TBXT, SLC31A1, CTDNEP1, BMP8B, HNF4A, NODAL, DAB2, AFDN, PRKCI

Set: absent allantois
missing fetal membrane which contributes to the formation of the umbilical cord and placenta (Mammalian Phenotype Ontology, MP_0003087)
Link: http://www.informatics.jax.org/searches/Phat.cgi?id=MP:0003087
